Organism: Arabidopsis thaliana
Source: Gene Ontology annotations
Aspect: molecular function
Evidence codes: IEA electronic annotation

Genes annotated directly (1):
- AT4G08960: enables, IEA

Further genes annotated to more specific terms (13):
- AT1G13460
- ATB' GAMMA
- AT3G06670 (binding protein)
- AT4G34270 (TIP41-like family protein)
- AT3G54930
- AT3G21650
- ATB' BETA
- AT5G49390
- AT5G25510
- ATB' DELTA
- ATB' ALPHA
- AT5G22090 (FAF-like protein (DUF3049))
- AT3G26020

GO term: phosphatase activator activity
Binds to and increases the activity of a phosphatase.
Identifier: GO:0019211
Parent terms: is a enzyme activator activity; is a phosphatase regulator activity
Child terms with annotated genes: protein phosphatase activator activity (13)
